Phenotype: type I neuroblast
Species: Drosophila melanogaster
Database: FlyBase phenotype annotations (phenotypic class, or the anatomical structure affected)
Description: Neuroblast that divides asymmetrically to regenerate itself and produce a smaller ganglion mother cell that generates two daughter neurons. Many of these neuroblasts switch to type 0 division at some point during their development, to produce daughters that develop into neurons with no further division (Baumgardt et al., 2014).
Identifier: FBbt:00100532
Parent terms: is a neuroblast
Child terms with annotated genes: neuroblast BAmv3 (1)

Genes whose perturbation gives this phenotype (14):
- Alk (Anaplastic lymphoma kinase): Alk<Y1355S> (somatic clone) PMID:35972154
- ana (anachronism): ana<LA00274> (somatic clone, third instar larval stage) PMID:22378639
- ana2 (anastral spindle 2): ana2<719> (larval stage, somatic clone, increased number) PMID:21920316
- Arl2 (ADP ribosylation factor-like 2): Arl2<Δ156> (somatic clone, third instar larval stage) PMID:26953351; Arl2<Δ309> (somatic clone, third instar larval stage) PMID:26953351
- ash2 (absent, small, or homeotic discs 2): ash2<1> (ectopic, larval stage, somatic clone) PMID:25285447
- Dhc64C (Dynein heavy chain 64C): Dhc64C<4-19> (somatic clone) PMID:21920316
- hyx (hyrax): hyx<w12-46> (increased number, larval stage, somatic clone) PMID:36223339; hyx<HT622> (increased number, larval stage, somatic clone) PMID:36223339
- mir-124 (mir-124 stem loop): mir-124<Δ177.w+> (somatic clone, third instar larval stage) PMID:22378639
- msps (mini spindles): msps<P18> (somatic clone, third instar larval stage) PMID:26953351
- omd (oocyte maintenance defects): omd<348> (larval stage, somatic clone) PMID:31018143
- Pi4KIIIalpha (Phosphatidylinositol 4-kinase III alpha): Pi4KIIIα<C> (larval stage, somatic clone) PMID:29482721
- Rbbp5 (Retinoblastoma binding protein 5): Rbbp5<null> (ectopic, larval stage, somatic clone) PMID:25285447
- trx (trithorax): trx<Z11> (ectopic, larval stage, somatic clone) PMID:25285447; trx<unspecified> (ectopic, larval stage, somatic clone) PMID:25285447
- vib (vibrator): vib<133> (larval stage, somatic clone) PMID:29482721; vib<1105> (larval stage, somatic clone) PMID:29482721

Further genes annotated to more specific terms (1):
- GlyRS (Glycyl-tRNA synthetase)
